Gene set: Anterior olfactory nucleus
Species: Mus musculus (genes given as human orthologs)
Database: Harmonizome dataset Allen Brain Atlas Adult Mouse Brain Tissue Gene Expression Profiles
Description: A portion of the forebrain of vertebrates. It is found behind the olfactory bulb and in front of the piriform cortex (laterally) and olfactory tubercle (medially) in a region often referred to as the olfactory peduncle or retrobulbar area. The peduncle contains the anterior olfactory nucleus (AON) as well as two other much smaller regions, the tenia tecta (or dorsal hippocampal rudiment) and the dorsal peduncular cortex. (BRENDA Tissue and Enzyme Source Ontology, BTO_0003649)
Set type: tissue
Association: gene-tissue associations by differential expression of gene across tissues
Measurement: gene expression by in situ hybridization

High expression (919):
DEPDC1B, PDE6B, INS, SLC16A8, BPI, TMEM52, NDST4, KRT6B, NPHP1, ROBO2, CIDEA, PBK, ACOT4, CNTLN, CD300LF, PLIN1, SLC6A19, TEX35, CYTIP, NTRK2, FGF4, IL1A, PRIM1, PTN, VSTM2B,
CXorf65, TMC2, C1orf162, B3GAT1, CNGA1, HNRNPR, LYPD5, EHF, SLITRK4, GRIA3, DPEP2, SHC4, OR10S1, CYCS, INCA1, OR4D6, ABCA12, TRIM40, ZNF286A, RAB3D, TGM6, GP6, CDC42SE1, SPIC, NEK8,
LYG2, OXTR, FABP4, ZNF407, MS4A2, CASP16P, RAPSN, STEAP3, LRR1, CIMIP4, C1orf52, TOP1, DPP4, CCDC154, TSHB, FAM91A1, KIF11, TCF15, LRRC30, INHBA, TLR2, TENM4, OR2V2, CHST9, SLC22A14,
ARHGAP45, RNF133, MFSD2B, NECTIN1, SSUH2, AURKC, MEI4, OR8D4, C4orf36, LRRC66, NOTO, ZDHHC13, TMEM181, ACTL7A, RAPGEF6, CCDC57, TXNDC17, MED22, BRPF3, ZP3, SASH3, KNG1, FAM229B, ZMYND11, MAB21L3,
KLHL31, CDCA8, S100G, UQCRQ, IL1RN, CENPE, MGME1, FBXO4, TMPRSS15, CES5A, RAB5IF, ZSCAN12, LAS1L, TRAPPC3L, ETFBKMT, OR10A2, SULT2B1, GTPBP2, MS4A13, ACP7, DCLRE1A, HNF1A, GNA14, OR10C1, OR6B1,
TFPI2, ANKRD60, IPO13, RHOF, KRTAP15-1, CIB1, SLC17A5, HTR7, MAP2K2, CRTAC1, FPR2, CHMP6, TNNT2, TRIM6, CD70, GRK4, REC114, IL20RB, CNGB3, OR13J1, EXOC3L4, SLC22A16, CIAO2A, ACVR2B, INTS2,
DOCK8, TRIP13, RALGPS1, LLPH, CPB2, OR1L6, SNX18, OR52B2, IL36B, DLX4, SPATA22, HNF4G, DLGAP4, LMLN, LCN6, GAPT, CCDC122, LSM11, NMT2, C1QTNF4, ZFP62, DRD3, A3GALT2, CCDC9B, POLB,
CABP2, EGLN3, ACOT9, OTX1, HEPACAM2, OXSM, C17orf67, SNTG2, DOK7, TADA2A, SMYD1, FIGLA, DNAJC5G, SNAPC2, CACNA1S, METTL5, DYNC1H1, VWC2L, CHST6, NAV1, PDE4A, FAM47A, CLEC10A, XKR4, DCLRE1C,
PDSS2, MYO1G, SLC60A1, KIF26A, OR1Q1, LPAR6, TRIM45, PCMTD1, NXPE4, ZNF471, SCGB3A2, BHMT2, NEU2, GPR141, MKRN2OS, HK3, KLK9, LRATD1, SLC51B, PCSK5, GZMA, HOXA6, USF3, LIN54, GLTPD2,
GNGT1, CSN3, GMPR, DPY19L1, CPA5, NEIL1, LIPT1, DCX, BOLA1, MAS1, HSF5, OR7A17, ATM, SH3TC1, PCDHA3, SLC9A9, CETN1, PCDHA9, ADAM20, FAM163B, MAGI2, IGFBP1, GSDMA, DUSP23, UBR3,
LRFN3, USP12, SPMIP9, KLHL14, CFAP77, TRIM60, RAD51C, FGF16, BRK1, PFKL, ACP3, CLIC1, SRD5A1, GABRR1, ACOT1, MTR, NLRP9, FLVCR1, FIRRM, CHSY1, TNFSF15, SLC12A1, CYP27B1, CHIC2, CRB1,
TRIML1, GNG4, PNPLA1, HEXD, YES1, CPNE8, VPS50, UXT, RAB11A, KIRREL2, SPNS3, RASA2, ADAMTS7, MCM3AP, GRAMD2A, FBXO34, CD2, TNFRSF10A, KIAA0040, EFNA4, PPP1R3C, SERPINA5, ARSI, VWA2, SIRPB1,
SLC11A1, FOSL2, GPRC5A, C5orf46, VWDE, NDRG3, YBX1, LCN10, CACNA1D, KLF11, ATRX, HOMER2, VCL, PRMT6, SOX9, GHDC, VIPR2, CYP4F2, GARIN5B, DLGAP2, PNLIPRP1, GLOD5, ADGRB1, PUS3, DOLPP1,
SPAG11B, ZBTB41, TSPAN7, BCL11A, PALM3, ZNF569, HDDC2, TBC1D21, CDK18, ALAS2, ZKSCAN5, ITGA1, COL4A4, TBC1D23, LGR6, PNRC1, RTN4, BLOC1S3, TEPSIN, ZFYVE21, NMB, PRCP, PPM1E, ZBTB39, H3C15,
RAB3GAP2, TPP2, RAC2, HAS2, TRIP6, GAPDH, PRRT4, ZNF558, PPIL4, C1orf146, CDH10, NDUFAF8, RAB44, PI4K2B, TMTC3, CIMIP5, GCNT1, SNAI3, KISS1, LARP7, BRINP2, TXN2, TMEM40, GADD45G, GRAMD1B,
OR7C1, SIGLEC1, H2AC25, SLMAP, FGF12, ZNF778, OVCH2, ANKRD1, ANGPTL4, CHRNA10, H1-3, TAS2R10, SMARCAD1, YDJC, HIVEP3, OR6K2, LIPH, GNRH1, WNT7B, POLD3, PRDM1, GKN2, QRICH2, RASL12, LOC102723899,
PTP4A1, CAMSAP2, SOX4, SNAPC5, PCLO, FBXO22, CCNA1, OR1B1, MMP21, BMP2K, PARP3, SV2B, PPFIBP1, PTGES, SLC16A5, NEUROG2, ZNF800, TBPL1, PRP4K, CAP1, IRF2BPL, OCIAD2, ZBED5, GALNTL6, CCDC80,
CNIH2, VAMP5, OXCT1, PPP1R26, ABCC12, NBEAL2, SLFN12L, SULT6B1, LRRTM4, OTOP1, LMCD1, STRA13, PIERCE2, PLEK, AP4E1, KCNV1, PUM1, SRD5A2, SAPCD2, RORC, GOLGA4, TSN, PRSS16, GXYLT2, OPCML,
CHCHD5, ACYP1, UBN1, RAD17, INAVA, FKBP15, PEBP4, FANCB, HNMT, PAK6, TOMM40, C11orf91, MED9, SIM2, ZSWIM9, ENDOU, BPIFB6, SLF2, DNAL1, PBX3, TNFRSF8, PIK3C2A, PTGR1, ZNF595, ACAD10,
ZNF148, MN1, RINT1, KRT82, CDK17, LCLAT1, AURKB, AQP7, IRAG2, IFITM5, EOMES, SLC7A7, TIGD5, PLPPR5, WWC1, SRR, NCF2, HSPBAP1, MCTP1, MAP3K1, MEIOC, GALNT7, ARHGEF7, TMEM179B, SAG,
AMBP, RHAG, TPR, METTL24, TAS2R31, NUP107, NNMT, SERPINI1, PDE6H, GORAB, SLC25A21, BPIFB4, PLAC8L1, TRA2A, PTGER2, BCDIN3D, PCDHA10, SP8, CTSE, SEMA4B, LUC7L3, CLEC12B, DPF1, LTBR, AKAP14,
DPPA2, NASP, GATC, OTOA, FZD10, ACTL6A, NDNF, MAP4K1, INSYN1, XPO5, GEN1, EMID1, MYCBP, UGT2B17, GBP3, CTNND2, TM7SF2, KANK3, PIERCE1, GLYCTK, TUBD1, C9orf43, KLC1, KIAA0513, CEP57L1,
VAMP2, C1orf185, DDR2, ATP12A, CDK11A, OSR2, AVIL, CYP2C9, LAMA3, HACE1, CRABP1, CCK, ABCB11, OSMR, AFF1, TKTL1, PGLYRP3, SPIN1, RAB23, ISM1, ASB12, NIPAL2, GPBAR1, CAPG, NCOR1,
PLP2, GDF2, CR2, OR2T6, CCDC157, UMOD, CCNYL1, COX15, C8A, DYNLT2B, RNASEL, NANOS1, ADCK1, SH3BP2, OR10V1, MDH1B, TNXB, CRPPA, BRME1, RAB19, PCDHA5, ITGAV, NPHS1, SLC34A2, CDHR1,
TRPM1, VRK1, TRPA1, PRR15L, KCNF1, NTM, MAB21L4, ARHGEF16, NDST3, RBM17, KIF2B, SORCS2, SPATA13, REPS2, MMP7, MARS2, CRLS1, ERI1, OXGR1, EID2B, PRSS23, SMIM20, GPR156, RNF7, BRWD3,
PNPLA5, DNAJB9, SYT5, HACD2, CHAC2, XPNPEP1, GLIPR2, ZFP2, SERPINB2, KCNB2, CLEC6A, HERC4, CFAP299, CLDN4, EIF4A1, KRT36, RBM5, CCL5, CYP3A7, RNF223, TAF12, DUSP2, FBXL14, ZNF513, ARK2C,
PEX5, TSLIG3B, BOLL, TTPAL, ABCC8, REM2, AK9, C1QTNF7, ABT1, DHRS9, NHLRC2, SYNPR, CCDC73, CFAP90, MED13L, NUDT7, ZNF839, ATP6V1D, KCNU1, ASB7, PSAPL1, NUP133, LGSN, SETDB2, PAN3,
DUOXA2, TLR1, GSE1, AP1M2, CD22, OTOS, TMEM231, CENPO, KBTBD12, MEIS2, CHD5, NAB1, TCP11L2, FCAMR, FAT3, MAP3K10, RASAL2, PM20D2, NCAPG2, SLC9B1, ACR, SLAIN2, FAM120C, CCDC88A, DEPDC1,
LY6G5C, CDIN1, PRPSAP1, GATA1, PSMA8, UBE2W, FAM174C, TMA7, OR52L1, MYH3, LRRC4C, GPAT2, SIPA1L1, NRROS, TMEM236, NHP2, CCDC27, ANKEF1, CDKN2A, CD164L2, SENP1, ADAM21, POLR1F, GALNT4, BTRC,
FOS, FSTL5, CYTH4, RIMS4, KRTCAP3, INVS, ZSCAN21, TNF, ASXL3, MARVELD2, CMTM2, SCML4, OOSP2, SCYL3, CD19, GAREM1, ATP1B1, CSF2RA, PDGFC, FAM171B, CFAP300, EYA3, NEGR1, SLC1A1, PLEKHA2,
HARS2, NAT8B, OR56A3, USP21, ZIC3, ZNF43, ATP10B, SFRP4, TIPE1, RNF212, PGM5, UBP1, CEP89, CSGALNACT1, CIC, COLEC10, KDM4C, SEPTIN1, UPP2, PIRT, SLC35F2, DDN, NLRP3, LBR, IL6,
ITIH1, ERICH6, OIP5, SPOP, GSTM1, HYAL3, ABCC6, CRY1, DHH, SLC38A11, FILIP1, TP63, GPR3, BMP1, PTPRJ, PHF6, SEPHS1, POLR3D, SPACA3, TNNI3K, NR2E1, TXK, GPR132, SLC13A2, S100A8,
CERS3, SCGB1A1, VGLL2, ADAD2, IL18, NR2F1, EPPIN, PCDHB5, CDH16, ABCB4, FCHO1, TFAP2E, KCNK4, PCBP3, ASB10, ALG8, CEP295, PLPP5, CPSF4L, NTNG2, NTN3, SLFNL1, TFF3, KRT1, SYCP2,
C6orf163, STK11IP, DLL1, TP53I13, SI, AGBL3, MRPL38, TMEM54, LYPLAL1, FOXA3, ST3GAL1, LRIT1, ADAM33, DLC1, ZBTB34, SNX24, DUOX1, TNFSF8, PTPRH, INTS10, GOLGA7B, DSCAML1, CCN3, RNF169, GKN1,
DCTN3, WIZ, PPP1R21, FTMT, SLC16A3, TSPEAR, CD40LG, SUPT6H, TTLL1, HUS1B, CCDC185, DNAJB11, METTL27, TCEANC, IGSF3, CD177, HOXC12, TMEM253, TMEM151A, DMRT1, MYH13, NINJ2, PLCH1, ZNF202, SRGAP3,
ANKRD10, TNPO1, SNX10, THBD, SELENOV, ARL14, GNAI1, CLEC7A, TMEM107, SYCE3, ACSS3, WDR48, LOC152586, CD300LD, SLC30A1, DUSP7, LCN2, FOSB, SAMD4B, TAFA3, ADAM2, ABCG8, ALDH9A1, ART1, SORL1,
MYOT, HAS1, ZDHHC11, LDLRAD4, BAMBI, INTS14, MALL, CPVL, WDR25, B3GNT3, MCL1, SH3RF1, SNW1, HERC3, MTFP1, ZNF469, FCN1, PATE2, FAAP100

Low expression (665):
RXYLT1, SNX31, HDHD3, PCNX3, FBXW8, ALDH1A1, SMG6, COG5, CUBN, MFSD1, CCDC15, GRAP, CSTB, TMEM43, PPARG, BOD1L1, SPATA4, UBE2L6, OR51D1, LAMTOR2, TEAD1, ECI1, CCL4, RUNX3, AS3MT,
TYW2, PIWIL4, SPTA1, MYOF, LRTM1, TMEM208, M6PR, NRBP1, IFT46, FAM217A, LTBP3, CLCN5, SLC1A6, IGFALS, WASHC3, TSLIG1, PYGM, TBC1D7, UNCX, ASTL, NKG7, OTX2, YIF1A, DGKQ, DUSP13B,
FLNB, ITGA9, DIP2C, G6PC3, KBTBD2, ADAMTSL2, TMPRSS11E, CREBRF, RETSAT, RHOJ, PRSS58, ECI2, ZNF605, SLC38A12, LRRCC1, MSN, TAB1, OCM, NLRC4, IFT70B, CAVIN1, EBF2, ZC3H14, MRPL22, A1BG,
GNG13, MITD1, CLDN14, MYL2, ZC3H12C, FOLR1, REST, AKR7A2, SPR, BRD7, PARP4, COMMD8, GLB1, TONSL, GGCT, IFNGR1, FAM120B, CLIC6, RGN, CYB5R2, TNFSF14, SNX12, PDIA4, AIFM2, C4orf33,
CCR2, AMPD2, RIMKLB, ATMIN, EFEMP2, SUOX, TMED1, SFXN4, HCCS, RAB38, RSAD2, C10orf88, OLIG3, TRMT112, IRX2, CR1L, ACY1, ARAP1, LIPT2, LHX1, LGALS2, GNRHR, CNTRL, ETNK2, DNAJC1,
ME1, PRICKLE3, GNA13, FRAT2, PSTK, PXYLP1, SRPK3, TCAIM, LRRC39, GGACT, GTF2H4, NOP53, INO80D, ANGPTL6, GRTP1, CYP4F22, PHAF1, SMAD5, UNC45B, PRRG4, SLC39A9, C4orf50, ETFRF1, SLC30A5, NIM1K,
METTL21C, ETS1, HCAR1, UCP3, FBXL13, COL4A5, ZNF665, IL1R1, CLDN2, ENTPD3, SERPINI2, PPOX, POLR1C, MAD1L1, PIP5KL1, RNF19B, PALS2, ATP7B, PPIP5K2, AP5S1, PRODH2, CREBL2, TGFB1, POMGNT2, ANGPT4,
LPXN, ENPP6, AGA, ZNF606, SYCE2, MEGF11, ADCY7, GSDMD, C19orf81, IL20RA, PPARD, EML3, MAFK, VPS51, ZNF521, POLR2K, SCARF1, CXCR1, BBOF1, NMRK2, DARS1, ORC3, GPR108, KCNMB1, DENND4B,
USPL1, AGTR2, MIF, HOXC9, ITPRID1, GPR75, ELMOD3, MAB21L1, HCRTR1, SDR39U1, PPM1B, CTNNA1, ZNF35, CDC25A, LMNTD2, MAFG, RCAN3, PLG, F8, ARHGEF40, CATSPER3, COL14A1, QNG1, CCDC68, TSHZ2,
ZNF585A, KLHDC10, TMEM126B, SERPINB12, IFTAP, ERAL1, WNT9A, ACP1, TMEM263, CC2D1B, FGGY, PTCHD3, CIAO1, BOC, ICE2, EIF1B, PIGP, GPX1, NKRF, FAP, FMO4, LETMD1, SPEM1, TRABD, HOXC4,
PARN, DUS2, CGNL1, SNAP29, BLOC1S5, HJV, TMEM39A, SPINT4, DIS3, BMP4, DTL, NEK4, ADGRG7, RELL1, JKAMP, C19orf44, TTLL8, CHST3, FAM149A, MCUR1, TYW5, COL15A1, TSC22D4, SPINK8, UROS,
CARMIL3, NSL1, LRRC14, XIRP1, ADH4, DENND2C, DYNLT5, KXD1, SIRAL2, CDC14B, SEH1L, LPCAT3, MPP4, OR51S1, NAT9, COLGALT1, MRPL9, NXN, CENPU, TTLL9, STARD10, TAS1R1, EMC10, GNB1L, ANKRD55,
MYRFL, SCN9A, RPRD2, H1-6, CCDC13, R3HDML, PRSS42P, CCT8, HIGD1B, DUSP12, CYP4A22, WWTR1, ZBBX, SLC25A13, SAMD4A, TTI2, CCL17, ODAPH, ZNF593, TAF13, ANXA10, ARL9, MDK, MRAP2, SUN5,
ATP6V1G1, METTL4, PROX2, SEC24A, SLC15A4, ZIK1, PTGER1, ERCC5, ST8SIA4, SLIRP, CLEC12A, JPT2, LOXL2, LY6D, HMX1, CHRNA1, ATP5MC1, MBNL1, SPAG6, CFAP221, MCM3, DBT, VWC2, GUCA2A, EPHA2,
ACBD3, DDX31, ZSWIM7, TMEM258, TBPL2, PRPS2, ATP13A4, NRM, ATP9B, CFAP45, TTC21A, GSS, HYCC2, KAT2B, PSD4, FGF9, CNOT2, SPAG4, POU2AF3, BTC, NYAP2, DSG4, ADPRHL1, GRSF1, ZKSCAN2,
DNALI1, CHEK2, ZNF622, IQCH, ABCA1, ATOH1, ATG2A, ASB1, MORC3, LMTK3, IFT43, KIAA1614, NT5C2, CD209, ADPRM, DNAH1, FGF13, SMAD2, CASKIN1, XRRA1, DRAM1, SLC30A7, COP1, COPS9, PLIN5,
LRRC69, CNMD, ANKRD65, TAAR2, ATF7, DHRS13, EDA2R, KANK4, LMF1, CA5A, NME4, GNL3, DUS4L, ADAM30, MRPL10, COG7, FERMT2, VARS2, AK4, RASSF6, REM1, MRPS10, SSPOP, FAM234A, MAMSTR,
ENPP5, GTF3C2, EN2, KCNN4, CASQ1, SMPDL3B, LRFN5, ZNF169, ADAMTS2, USP10, PHF7, NR1D1, STC2, BDKRB2, BTLA, VSIG10L, TGIF2LX, NFKB1, SDK1, EDN1, RASAL3, BIN3, GABRA6, NDST2, APEH,
PIDD1, LKAAEAR1, UBXN11, BLMH, ADAD1, FCER2, SHARPIN, ADAM7, CSGALNACT2, RPA2, HES7, PYCR3, CEBPA, JAG2, GJD3, RPAP1, NEK1, FBXL17, CBFB, SPINT2, PGD, NDUFB2, MMUT, PHAX, CYSLTR1,
TRAPPC11, NUDT16L1, PRPF3, CHPF, DRG2, DPEP3, CFAP157, DCAF15, BBS2, FZD2, PAXBP1, CLDN9, GABRQ, RIDA, ANKRD27, AGGF1, CPTP, SLC27A2, IFT122, TNS1, ASPG, WDR81, CST11, TBC1D1, ZNF142,
PRKRA, RCL1, TSPAN6, PLAAT3, LRPPRC, OFD1, NSMAF, ZMYM4, STARD13, APEX1, POU2F1, JHY, SGPL1, SLC6A18, ADAMTS16, PHLDB2, RBMS1, SZT2, NRF1, DNPEP, VDR, ACSM5, MUSTN1, OTP, TRPV6,
IL33, EVA1B, TAF1A, TGFB2, PTPN11, SPATC1, BTD, LFNG, GYS2, MRPL47, SLC2A5, APOO, ZNF846, GHR, PTOV1, SGK2, MPLKIP, HOXD8, MAP3K8, IL6ST, ADGRE5, TLX1, ALG2, METTL15, TRMT10B,
GPR33, ATAD2B, C9orf85, NXPE2, PMS1, LRIT2, MAEA, VSIG8, DNAH9, NAXE, NDUFAF5, FADS6, TLK2, MIS18BP1, EEF1E1, CHEK1, FAM221A, CD80, CTSC, BANF2, DPPA5, IMPG1, RAB20, AGPAT2, PCOLCE,
FSIP2, CA9, IL12RB1, TAF1, PDCD2, LGALS3, ATPSCKMT, MPI, GRK2, SPMAP2, PGM1, LAT, SUSD1, CFAP276, BARX2, GALNTL5, NPRL3, RNF115, HMX3, CFAP100, RCHY1, CUL9, TIMM17B, C2CD2, ATRIP,
PAGR1, VWF, DNAJC3, SLITRK6, CWF19L2, FBN2, ACSL1, MVB12B, MRPS34, MOB3A, SRGAP1, CLEC4F, CRIPT, COPRS, NT5C1B, FREM1, DBX1, CEP192, ITPR2, SLCO1B3, HK2, TRAPPC4, NDUFB5, HPS1, GOSR1,
TEX11, SAMHD1, NLRC3, LGI4, ELOVL2, ADAMTSL4, NHLH2, SNCG, TEKT1, YIPF3, RXFP2, UCP1, EPCIP, CCDC169-SOHLH2, SSR1, TSLP, NAA50, TAX1BP3, CYP26B1, ITK, NDUFS8, SHBG, PYROXD2, TAT, PHF20,
GCC1, KLHL36, NENF, TSPO2, OR1N2, STAP2, SEMA3B, P2RY2, UBQLN2, ZZEF1, TBCD, DNASE1L1, CUTC, H2AZ2, ENKD1
